blue sensitive photoreceptor cell
Danio rerio, Alliance of Genome Resources curated wild-type expression

Identifier: ZFA:0009222
Synonyms: blue sensitive photoreceptor cells
Parent terms: is a photopic photoreceptor cell
Aspect: zebrafish anatomy

Genes expressed here (2):
- arr3b (arrestin 3b, retinal (X-arrestin)): (Larval:Protruding-mouth, RNA in situ) PMID:39531499; (Larval:Day 4, RNA-seq) PMID:39531499
- opn1sw2 (opsin 1 (cone pigments), short-wave-sensitive 2): (Larval:Day 4, immunohistochemistry) PMID:18492793; (Larval:Day 4, immunohistochemistry) PMID:24681822; 9 more
